Phenotype: vas deferens hypoplasia
Species: Mus musculus
Database: Mouse Genome Informatics, Mammalian Phenotype annotations of single-gene genotypes
Description: decrease in the number of normal cells in normal arrangement in the vas deferens, typically resulting in decreased size
Identifier: MP:0009214
Synonyms: ductus deferens hypoplasia; hypoplastic ductus deferens; hypoplastic vas deferens
Parent terms: is a abnormal vas deferens morphology

Genes whose perturbation gives this phenotype (2):
- Lhcgr (luteinizing hormone/choriogonadotropin receptor): Lhcgr<tm1Hht>/Lhcgr<tm1Hht> PMID:15514086
- Hoxa11 (homeobox A11): Hoxa11<tm1Ssp>/Hoxa11<tm1Ssp> PMID:7789268
